PD218169
Homo sapiens, Probes & Drugs

Targets (4):
- ADORA3 (adenosine A3 receptor): biochemical pActivity 4.88; cellular pActivity 4.88
- ADORA2B (adenosine A2b receptor): biochemical pActivity 5.0
- ADORA2A (adenosine A2a receptor): biochemical pActivity 5.73; cellular pActivity 5.93
- ADORA1 (adenosine A1 receptor): biochemical pActivity 4.78; cellular pActivity 4.78
